Organism: Mus musculus
Source: Gene Ontology annotations
Aspect: molecular function
Evidence codes: EXP inferred from experiment; IBA biological aspect of ancestor; IDA direct assay; IEA electronic annotation; IGI genetic interaction; IMP mutant phenotype; ISO sequence orthology; ISS sequence or structural similarity; TAS traceable author statement

Genes annotated directly (12):
- Adcy5: enables, IMP (occurs in corpus striatum) PMID:12223546; IMP (occurs in corpus striatum) PMID:12665504; IDA PMID:17593019; IMP (occurs in heart) PMID:19574217; 4 more
- Adcy9: enables, IDA PMID:8662814; IEA; ISS; IBA; 1 more
- Gucy1a1: contributes to, ISO
- Gucy1b1: contributes to, ISO; IEA
- Adcy1: enables, IGI with Adcy8 PMID:10482244; TAS PMID:9662407; IEA; IBA
- Adcy2: enables, TAS PMID:7766992; IEA; ISS; IBA; 1 more
- Adcy8: enables, IGI with Adcy1 PMID:10482244; IMP PMID:10799557; IMP PMID:10864938; IEA; 3 more
- Adcy4: enables, TAS PMID:7766992; IEA; IBA; ISO
- Adcy3: enables, IMP PMID:11055432; EXP PMID:25329148; TAS PMID:7766992; EXP PMID:9768837; 4 more
- Adcy10: enables, TAS PMID:10737962; IEA; ISS; IBA; 1 more
- Adcy7: enables, IDA PMID:18205980; IMP PMID:18541530; IMP PMID:20505140; IMP PMID:23178822; 6 more
- Adcy6: enables, EXP PMID:1379717; IDA PMID:17593019; EXP PMID:18071070; IMP PMID:20466003; 7 more

GO term: adenylate cyclase activity
Catalysis of the reaction: ATP = 3',5'-cyclic AMP + diphosphate.
Identifier: GO:0004016
Synonyms: adenylyl cyclase activity
Parent terms: is a cyclase activity; is a phosphorus-oxygen lyase activity
Child terms with annotated genes: calcium- and calmodulin-responsive adenylate cyclase activity (5)
